# Nilc2, Lung

Organism: Mus musculus
Source: singleCellBase
Tissue: Lung

Markers, PMID 31353223 (1):
Il1rl1

Markers, PMID 31353223 (1):
Il1rl1

Markers, PMID 31353223 (1):
- Il1rl1 (interleukin 1 receptor-like 1)

Papers: Neuropeptide CGRP Limits Group 2 Innate Lymphoid Cell Responses and Constrains Type 2 Inflammation
